Disease: immunodeficiency 11A
Species: Homo sapiens
Database: Rat Genome Database disease ontology annotations
Description: A severe combined immunodeficiency characterized by defective intracellular signaling in T and B cells, increased numbers of transitional B cells, hypogammaglobulinemia, decreased numbers of regulatory T cells and defects in T-cell function that has material basis in homozygous or compound heterozygous mutation in the CARD11 gene on chromosome 7p22.2.
Identifier: DOID:0111957
Synonyms: CARD11 deficiency; CARD11 Immunodeficiency; IMD11; IMD11A; immunodeficiency 11; SCID due to CARD11 deficiency
Parent terms: is a autosomal recessive disease; is a severe combined immunodeficiency
Evidence codes: IAGP association of genotype and phenotype

Genes annotated directly (1):
- CARD11 (caspase recruitment domain family member 11): IAGP from ClinVar; IAGP from OMIM; IAGP from ClinVar PMID:16199547; 9 more
